Organism: Homo sapiens
Source: Probes & Drugs

Targets (53):
- LMNA (lamin A/C): biochemical pActivity 4.65
- HRH1 (histamine receptor H1): antagonist; cellular pActivity 7.28
- CHRM3 (cholinergic receptor muscarinic 3): cellular pActivity 6.16
- CYP2D6 (cytochrome P450 family 2 subfamily D member 6 (gene/pseudogene)): biochemical pActivity 5.1
- CHRM5 (cholinergic receptor muscarinic 5): cellular pActivity 6.03
- SLC6A4 (solute carrier family 6 member 4): biochemical pActivity 6.01; cellular pActivity 6.44
- CACNA1I (calcium voltage-gated channel subunit alpha1 I): inhibitor, antagonist; biochemical pActivity 6.08
- NPSR1 (neuropeptide S receptor 1): biochemical pActivity 5.5
- SLC6A2 (solute carrier family 6 member 2): biochemical pActivity 5.57; cellular pActivity 5.88
- CHRM2 (cholinergic receptor muscarinic 2): biochemical pActivity 5.12
- CYP2J2 (cytochrome P450 family 2 subfamily J member 2): biochemical pActivity 6.12
- MAPT (microtubule associated protein tau): biochemical pActivity 4.65
- ADRA2C (adrenoceptor alpha 2C): cellular pActivity 7.08
- ADRA1A (adrenoceptor alpha 1A): biochemical pActivity 6.16; cellular pActivity 6.13
- CALM2 (calmodulin 2): antagonist
- GMNN (geminin DNA replication inhibitor): biochemical pActivity 4.9
- HTR2B (5-hydroxytryptamine receptor 2B): cellular pActivity 6.06
- SCN3A (sodium voltage-gated channel alpha subunit 3): biochemical pActivity 6.22
- HTR1A (5-hydroxytryptamine receptor 1A): biochemical pActivity 5.41; cellular pActivity 5.49
- BLM (BLM RecQ like helicase): biochemical pActivity 4.45
- SIGMAR1 (sigma receptor chaperone 1): cellular pActivity 7.8
- KCNK2 (potassium two pore domain channel subfamily K member 2): cellular pActivity 5.6
- SCN2A (sodium voltage-gated channel alpha subunit 2): biochemical pActivity 6.22
- DRD1 (dopamine receptor D1): biochemical pActivity 5.82; cellular pActivity 5.56
- CHRM1 (cholinergic receptor muscarinic 1): cellular pActivity 5.53
- SLC6A3 (solute carrier family 6 member 3): biochemical pActivity 5.93; cellular pActivity 6.28
- SCN1A (sodium voltage-gated channel alpha subunit 1): biochemical pActivity 6.22
- ADRA2B (adrenoceptor alpha 2B): cellular pActivity 5.89
- DRD3 (dopamine receptor D3): biochemical pActivity 7.56; cellular pActivity 7.24
- ADRA2A (adrenoceptor alpha 2A): biochemical pActivity 5.48; cellular pActivity 6.45
- CACNA1H (calcium voltage-gated channel subunit alpha1 H): inhibitor, antagonist; biochemical pActivity 5.45
- CACNB1 (calcium voltage-gated channel auxiliary subunit beta 1): cellular pActivity 7.1
- DRD2 (dopamine receptor D2): antagonist; biochemical pActivity 6.64; cellular pActivity 6.69
- MEN1 (menin 1): biochemical pActivity 5.4
- CNR1 (cannabinoid receptor 1): biochemical pActivity 5.57
- CACNA1G (calcium voltage-gated channel subunit alpha1 G): inhibitor, antagonist; biochemical pActivity 6.27
- ADRA1D (adrenoceptor alpha 1D): cellular pActivity 6.12
- NFO: biochemical pActivity 4.5
- CHRM4 (cholinergic receptor muscarinic 4): cellular pActivity 5.68
- OPRM1 (opioid receptor mu 1): biochemical pActivity 5.4; cellular pActivity 5.48
- CALM3 (calmodulin 3): antagonist
- OPRK1 (opioid receptor kappa 1): biochemical pActivity 5.02
- ADORA3 (adenosine A3 receptor): biochemical pActivity 5.34; cellular pActivity 5.4
- OPRD1 (opioid receptor delta 1): biochemical pActivity 5.44
- KCNH2 (potassium voltage-gated channel subfamily H member 2): biochemical pActivity 6.27; cellular pActivity 6.26
- CACNA1B (calcium voltage-gated channel subunit alpha1 B): cellular pActivity 5.78
- PMP22 (peripheral myelin protein 22): biochemical pActivity 4.27
- HTR2A (5-hydroxytryptamine receptor 2A): cellular pActivity 6.66
- ADRA1B (adrenoceptor alpha 1B): biochemical pActivity 6.09
- CACNA2D1 (calcium voltage-gated channel auxiliary subunit alpha2delta 1): cellular pActivity 7.1
- CALM1 (calmodulin 1): antagonist
- HTR2C (5-hydroxytryptamine receptor 2C): cellular pActivity 6.32
- KMT2A (lysine methyltransferase 2A): biochemical pActivity 5.4

Compound: FLUNARIZINE
